Relations of Homo sapiens STX6 in curated interaction databases, through Pathway Commons

STX6 interacts with ABCA6 (BioGRID) [PMID 33961781]; ACBD3 (BioGRID) [PMID 34079125]; ADAM15 (HPRD) [PMID 16374509]; ADCY9 (BioGRID) [PMID 34079125]; ADD3 (BioGRID) [PMID 34079125]; ADGRL2 (BioGRID) [PMID 34079125]; AFTPH (BioGRID) [PMID 34079125]; AGFG1 (BioGRID) [PMID 34079125]; AHCYL1 (BioGRID) [PMID 34079125]; AHNAK2 (BioGRID) [PMID 34079125]; AKAP12 (BioGRID) [PMID 34079125]; ALDH3A2 (BioGRID) [PMID 34079125]; ANK3 (BioGRID) [PMID 34079125]; ANKFY1 (BioGRID) [PMID 34079125]; ANKLE2 (BioGRID) [PMID 34079125]; ANKRD26 (BioGRID) [PMID 34079125]; AP1AR (BioGRID) [PMID 34079125]; AP1B1 (BioGRID) [PMID 34079125]; AP2A1 (BioGRID) [PMID 34079125]; AP2A2 (BioGRID) [PMID 34079125]; AP3D1 (BioGRID) [PMID 34079125]; AP4E1 (BioGRID) [PMID 34079125]; APBB1 (BioGRID) [PMID 34079125]; APBB2 (BioGRID) [PMID 34079125]; APP (IntAct) [PMID 32814053].
STX6 interacts with APPL1 (BioGRID) [PMID 34079125]; AQP6 (IntAct/BioGRID) [PMID 32296183]; ARFGAP2 (BioGRID) [PMID 34079125]; ARFGAP3 (BioGRID) [PMID 34079125]; ARFGEF1 (BioGRID) [PMID 34079125]; ARFGEF2 (BioGRID) [PMID 34079125]; ARFIP2 (BioGRID) [PMID 34079125]; ARHGAP1 (BioGRID) [PMID 34079125]; ARHGAP21 (BioGRID) [PMID 34079125]; ARHGEF10 (BioGRID) [PMID 34079125]; ARL13B (BioGRID) [PMID 34079125]; ARMC8 (IntAct/BioGRID) [PMID 32296183]; ASPH (BioGRID) [PMID 33961781]; ATG16L1 (BioGRID) [PMID 37689310]; ATG9A (BioGRID) [PMID 34369648]; ATP2B1 (BioGRID) [PMID 34079125]; ATP6V1B2 (BioGRID) [PMID 34079125]; B3GAT1 (BioGRID) [PMID 34079125]; B3GAT3 (IntAct/BioGRID) [PMID 26186194, 28514442, 33961781]; BAIAP2 (BioGRID) [PMID 34079125]; BASP1 (BioGRID) [PMID 34079125]; BCAP31 (BioGRID) [PMID 34079125]; BET1 (IntAct/BioGRID) [PMID 29568061, 33961781]; BLTP3A (BioGRID) [PMID 34079125]; BLTP3B (BioGRID) [PMID 34079125].
STX6 interacts with BMP2K (BioGRID) [PMID 34079125]; BNIP1 (BioGRID) [PMID 26186194, 33961781]; BSG (BioGRID) [PMID 34079125]; C19orf18 (BioGRID) [PMID 33961781]; C1orf226 (BioGRID) [PMID 34079125]; CAMLG (BioGRID) [PMID 34079125]; CARMIL1 (BioGRID) [PMID 34079125]; CAV1 (BioGRID) [PMID 34079125]; CBARP (BioGRID) [PMID 34079125]; CBR1 (BioGRID) [PMID 34079125]; CCDC47 (BioGRID) [PMID 34079125]; CCDC88A (BioGRID) [PMID 34079125]; CDC42 (BioGRID) [PMID 31871319]; CDC42BPA (BioGRID) [PMID 34079125]; CDCA3 (BioGRID) [PMID 34079125]; CDKAL1 (BioGRID) [PMID 34079125]; CEMIP2 (BioGRID) [PMID 34079125]; CFTR (IntAct) [PMID 36012204]; CHST9 (BioGRID) [PMID 33961781]; CKAP2L (BioGRID) [PMID 35271311]; CKAP4 (BioGRID) [PMID 34079125]; CLCC1 (BioGRID) [PMID 34079125]; CLCN7 (BioGRID) [PMID 34079125]; CLDND1 (BioGRID) [PMID 33961781]; CLEC12A (IntAct/BioGRID) [PMID 26186194, 28514442, 33961781].
STX6 interacts with CLINT1 (BioGRID) [PMID 34079125]; COG6 (IntAct/BioGRID) [PMID 28514442, 33961781]; COPB2 (BioGRID) [PMID 34079125]; CPD (BioGRID) [PMID 34079125]; CPNE8 (BioGRID) [PMID 34079125]; CREB3 (IntAct) [PMID 31515488]; CRYBG3 (BioGRID) [PMID 34079125]; CSGALNACT1 (BioGRID) [PMID 22939629]; CTNND1 (BioGRID) [PMID 34079125]; CTXN1 (BioGRID) [PMID 33961781]; CUX1 (IntAct/BioGRID) [PMID 26186194, 28514442, 33961781, 34079125]; CXADR (BioGRID) [PMID 34079125]; DAB2 (BioGRID) [PMID 34079125]; DDRGK1 (BioGRID) [PMID 34079125]; DENND4A (BioGRID) [PMID 34079125]; DENND4C (BioGRID) [PMID 34079125]; DIAPH3 (BioGRID) [PMID 34079125]; DLG1 (BioGRID) [PMID 34079125]; DLG5 (BioGRID) [PMID 34079125]; DMXL1 (BioGRID) [PMID 34079125]; DNAJC5 (IntAct/BioGRID) [PMID 29997244]; DSC2 (BioGRID) [PMID 34079125]; DSG2 (BioGRID) [PMID 34079125]; DST (BioGRID) [PMID 34079125]; DTNA (BioGRID) [PMID 34079125].
STX6 interacts with EBP (IntAct/BioGRID) [PMID 32296183]; EEA1 (BioGRID/HPRD) [PMID 10506127, 34079125]; EFNB2 (BioGRID) [PMID 34079125]; EFR3B (BioGRID) [PMID 34079125]; EGFR (IntAct) [PMID 30662352]; EHBP1 (BioGRID) [PMID 34079125]; EMD (BioGRID) [PMID 34079125]; ENO1 (BioGRID) [PMID 22658674]; EPB41 (BioGRID) [PMID 34079125]; EPB41L2 (BioGRID) [PMID 34079125]; EPB41L5 (BioGRID) [PMID 34079125]; EPHA2 (BioGRID) [PMID 34079125]; EPN2 (BioGRID) [PMID 34079125]; EPS15L1 (BioGRID) [PMID 34079125]; ERBB2 (BioGRID) [PMID 34079125]; ERBIN (BioGRID) [PMID 34079125]; ESR1 (IntAct/BioGRID) [PMID 31527615]; ESR2 (BioGRID) [PMID 29509190]; ESYT1 (BioGRID) [PMID 34079125]; ESYT2 (BioGRID) [PMID 34079125]; EXOC3 (BioGRID) [PMID 34079125]; EXOC4 (BioGRID) [PMID 34079125]; FAM131B (BioGRID) [PMID 34079125]; FAM135A (BioGRID) [PMID 34079125]; FAM171A2 (BioGRID) [PMID 34079125].
STX6 interacts with FAM171B (IntAct/BioGRID) [PMID 28514442, 33961781]; FAM210B (IntAct/BioGRID) [PMID 32296183]; FAM234B (BioGRID) [PMID 34079125]; FAM83B (BioGRID) [PMID 34079125]; FAM91A1 (BioGRID) [PMID 34079125]; FAM9C (BioGRID) [PMID 33961781]; FCER1A (BioGRID) [PMID 33961781]; FLOT2 (BioGRID) [PMID 34079125]; FNDC3A (BioGRID) [PMID 34079125]; FRS2 (BioGRID) [PMID 34079125]; GAB1 (BioGRID) [PMID 34079125]; GAK (BioGRID) [PMID 34079125]; GAL3ST2 (BioGRID) [PMID 33961781]; GBF1 (BioGRID) [PMID 34079125]; GCC1 (BioGRID) [PMID 34079125]; GCC2 (BioGRID) [PMID 34079125]; GGA3 (BioGRID) [PMID 34079125]; GJA1 (BioGRID) [PMID 34079125]; GNAI3 (BioGRID) [PMID 34079125]; GOLGA2 (BioGRID) [PMID 34079125]; GOLGA3 (BioGRID) [PMID 34079125]; GOLGA4 (BioGRID) [PMID 34079125]; GOLGA5 (BioGRID) [PMID 34079125]; GOLGB1 (BioGRID) [PMID 34079125]; GOLM2 (BioGRID) [PMID 32296183].
STX6 interacts with GOPC (BIND/BioGRID/HPRD) [PMID 11384996, 34079125]; GORASP2 (BioGRID) [PMID 34079125]; GOSR1 (IntAct/BioGRID) [PMID 26186194, 28514442, 33961781]; GOSR2 (IntAct/BioGRID) [PMID 25416956, 26186194, 28514442, 33961781]; GPRC5B (BioGRID) [PMID 33961781]; GPRIN1 (BioGRID) [PMID 34079125]; GRIPAP1 (BioGRID) [PMID 34079125]; GTF3C1 (IntAct/BioGRID) [PMID 26186194, 28514442, 33961781]; GTF3C2 (IntAct/BioGRID) [PMID 26186194, 28514442, 33961781]; GTF3C3 (IntAct/BioGRID) [PMID 26186194, 28514442, 33961781]; HAUS1 (IntAct/BioGRID) [PMID 28514442]; HEATR5A (BioGRID) [PMID 34079125]; HGS (BioGRID) [PMID 34079125]; HIP1 (BioGRID) [PMID 34079125]; HLA-A (BioGRID) [PMID 34079125]; HRAS (IntAct) [PMID 30194290]; HTT (BioGRID) [PMID 34079125]; IFNAR1 (BioGRID) [PMID 33961781]; IGF2R (BioGRID) [PMID 34079125]; IL32 (BioGRID) [PMID 33961781]; INF2 (BioGRID) [PMID 34079125]; IRS4 (BioGRID) [PMID 34079125]; ITGB1 (BioGRID) [PMID 34079125]; ITSN1 (BioGRID) [PMID 34079125]; JPH1 (BioGRID) [PMID 34079125].
STX6 interacts with JUP (BioGRID) [PMID 34079125]; KCNE3 (BioGRID) [PMID 33961781]; KCNK3 (IntAct) [PMID 36012204]; KIAA0319L (BioGRID) [PMID 34079125]; KIDINS220 (BioGRID) [PMID 34079125]; KIF13A (BioGRID) [PMID 34079125]; KIR2DL1 (BioGRID) [PMID 33961781]; KRAS (IntAct/BioGRID) [PMID 30194290]; KTN1 (BioGRID) [PMID 34079125]; LAMP1 (BioGRID) [PMID 34079125]; LAMP2 (BioGRID) [PMID 34079125]; LAMP3 (BioGRID) [PMID 34079125]; LAMTOR1 (BioGRID) [PMID 34079125]; LEMD3 (BioGRID) [PMID 34079125]; LIME1 (IntAct/BioGRID) [PMID 32296183]; LLGL1 (BioGRID) [PMID 34079125]; LMAN1 (BioGRID) [PMID 34079125]; LMNA (BioGRID) [PMID 24623722]; LMTK2 (BioGRID) [PMID 34079125]; LNPEP (BioGRID) [PMID 34079125]; LRBA (BioGRID) [PMID 34079125]; LRRC59 (BioGRID) [PMID 34079125]; LSR (BioGRID) [PMID 34079125]; LZTS2 (BioGRID) [PMID 34079125]; MACF1 (BioGRID) [PMID 34079125].
STX6 interacts with MACO1 (BioGRID) [PMID 34079125]; MAGEA9 (BioGRID) [PMID 33961781]; MAGEA9B (BioGRID) [PMID 33961781]; MAP1LC3B (BioGRID) [PMID 27791468]; MARCHF1 (BioGRID) [PMID 33961781]; MARCHF2 (BioGRID/HPRD) [PMID 15689499, 23818989]; MARCKS (BioGRID) [PMID 34079125]; MARK2 (BioGRID) [PMID 34079125]; MARK3 (BioGRID) [PMID 34079125]; MDFI (BioGRID) [PMID 33961781]; MEOX2 (BioGRID) [PMID 32296183]; MIA3 (BioGRID) [PMID 34079125]; MICALL1 (BioGRID) [PMID 34079125]; MMGT1 (IntAct/BioGRID) [PMID 32296183]; MON2 (BioGRID) [PMID 34079125]; MOSPD2 (IntAct) [PMID 29858488]; MOV10 (BioGRID) [PMID 22658674]; MPP7 (BioGRID) [PMID 34079125]; MRAP2 (IntAct/BioGRID) [PMID 28514442, 33961781]; MTERF2 (IntAct/BioGRID) [PMID 32296183]; MTIF3 (IntAct/BioGRID) [PMID 32296183]; MTMR6 (BioGRID) [PMID 34079125]; MYO1B (BioGRID) [PMID 34079125]; MYO6 (BioGRID) [PMID 34079125]; NAPA (IntAct/BioGRID) [PMID 26186194, 30833792, 33961781, 35271311].
STX6 interacts with NAPB (IntAct/BioGRID) [PMID 21516116, 25416956, 33961781]; NAPG (IntAct/BioGRID) [PMID 26186194, 28514442, 33961781]; NBAS (IntAct/BioGRID) [PMID 26186194, 28514442, 33961781]; NBEA (BioGRID) [PMID 34079125]; NCOA7 (BioGRID) [PMID 34079125]; NDC1 (BioGRID) [PMID 34079125]; NDRG1 (BioGRID) [PMID 34079125]; NIBAN2 (BioGRID) [PMID 34079125]; NOS1AP (BioGRID) [PMID 34079125]; NOTCH1 (BioGRID) [PMID 34079125]; NOTCH2 (BioGRID) [PMID 34079125]; NRAS (IntAct/BioGRID) [PMID 30194290, 30639242]; NRSN1 (BioGRID) [PMID 33961781]; NSF (IntAct/BioGRID) [PMID 20562859, 33961781, 34079125, 35271311]; NUMB (BioGRID) [PMID 34079125]; NUMBL (BioGRID) [PMID 34079125]; NUP155 (BioGRID) [PMID 34079125]; NXF1 (BioGRID) [PMID 22658674]; OCLN (BioGRID) [PMID 34079125]; OCRL (BioGRID) [PMID 34079125]; OSBPL11 (BioGRID) [PMID 34079125]; OSBPL6 (BioGRID) [PMID 35271311]; OSBPL8 (BioGRID) [PMID 34079125]; OTULINL (BioGRID) [PMID 31056421]; PACSIN2 (BioGRID) [PMID 34079125].
STX6 interacts with PAK2 (HPRD) [PMID 16374509]; PAK4 (BioGRID) [PMID 34079125]; PBXIP1 (BioGRID) [PMID 33961781]; PCDH7 (BioGRID) [PMID 34079125]; PDXDC1 (BioGRID) [PMID 34079125]; PDZD8 (BioGRID) [PMID 34079125]; PEAK1 (BioGRID) [PMID 34079125]; PHACTR4 (BioGRID) [PMID 34079125]; PI4KB (BioGRID) [PMID 34079125]; PICALM (BioGRID) [PMID 34079125]; PIK3C2A (BioGRID) [PMID 34079125]; PKP4 (BioGRID) [PMID 34079125]; PLEKHA1 (BioGRID) [PMID 34079125]; PLEKHA5 (BioGRID) [PMID 34079125]; PPFIA1 (BioGRID) [PMID 34079125]; PPFIBP1 (BioGRID) [PMID 34079125]; PPP1R37 (BioGRID) [PMID 34079125]; PSMA3 (IntAct/BioGRID) [PMID 25416956]; PTP4A2 (BioGRID) [PMID 36300783]; PTPN13 (BioGRID) [PMID 34079125]; PTPN23 (BioGRID) [PMID 34079125]; PTPN9 (HPRD) [PMID 15322554]; PTTG1IP (BioGRID) [PMID 35271311]; RAB11A (BioGRID) [PMID 37232246]; RAB11FIP1 (BioGRID) [PMID 34079125].
STX6 interacts with RAB11FIP5 (BioGRID) [PMID 31536960, 34079125]; RAB25 (BioGRID) [PMID 37232246]; RAB4A (BioGRID) [PMID 34079125, 37232246]; RAB5A (BioGRID) [PMID 34079125]; RAB5C (BioGRID) [PMID 34079125]; RAB7A (BioGRID) [PMID 34432599]; RAB9A (BioGRID) [PMID 34079125]; RABEP1 (BioGRID) [PMID 34079125]; RABGAP1 (BioGRID) [PMID 34079125]; RABL3 (BioGRID) [PMID 34079125]; RABL6 (BioGRID) [PMID 34079125]; RAC1 (BioGRID) [PMID 31871319]; RAC2 (BioGRID) [PMID 31871319]; RAC3 (BioGRID) [PMID 31871319]; RAI14 (BioGRID) [PMID 34079125]; RALGAPA1 (BioGRID) [PMID 34079125]; RALGAPB (BioGRID) [PMID 34079125]; RASAL2 (BioGRID) [PMID 34079125]; RBM22 (BioGRID) [PMID 22246180]; RBX1 (BioGRID) [PMID 30349055]; RELCH (BioGRID) [PMID 34079125]; RHOA (BioGRID) [PMID 31871319]; RHOB (BioGRID) [PMID 31871319]; RHOC (BioGRID) [PMID 31871319]; RHOF (BioGRID) [PMID 31871319].
STX6 interacts with RHOG (BioGRID) [PMID 31871319]; RHOH (BioGRID) [PMID 31871319]; RHOJ (BioGRID) [PMID 31871319]; RHOQ (BioGRID) [PMID 31871319]; RHOU (BioGRID) [PMID 31871319]; RIC1 (BioGRID) [PMID 34079125]; RICTOR (BioGRID) [PMID 34079125]; RINT1 (BioGRID) [PMID 34079125]; RND1 (BioGRID) [PMID 31871319]; RND2 (BioGRID) [PMID 31871319]; RNF149 (BioGRID) [PMID 33961781]; ROBO1 (BioGRID) [PMID 34079125]; ROR2 (BioGRID) [PMID 34079125]; SCAMP1 (BioGRID) [PMID 34079125]; SCAMP2 (BioGRID) [PMID 33961781]; SCAMP5 (IntAct) [PMID 19234194]; SCFD1 (BioGRID) [PMID 26186194, 33961781, 34079125, 35271311]; SCGN (BioGRID) [PMID 33961781]; SCN3B (IntAct/BioGRID) [PMID 32296183]; SCRIB (BioGRID) [PMID 34079125]; SCYL2 (BioGRID) [PMID 34079125]; SCYL3 (BioGRID) [PMID 34079125]; SEC16A (BioGRID) [PMID 34079125]; SEC22B (IntAct/BioGRID) [PMID 28514442, 33961781, 34079125]; SEC24B (BioGRID) [PMID 34079125].
STX6 interacts with SEMG2 (BioGRID) [PMID 35271311]; SHB (BioGRID) [PMID 34079125]; SLC12A2 (BioGRID) [PMID 34079125]; SLC12A4 (BioGRID) [PMID 34079125]; SLC12A6 (BioGRID) [PMID 34079125]; SLC12A7 (BioGRID) [PMID 34079125]; SLC19A1 (BioGRID) [PMID 34079125]; SLC29A1 (BioGRID) [PMID 34079125]; SLC30A1 (BioGRID) [PMID 34079125]; SLC30A6 (BioGRID) [PMID 34079125]; SLC38A1 (BioGRID) [PMID 34079125]; SLC38A2 (BioGRID) [PMID 34079125]; SLC39A10 (BioGRID) [PMID 34079125]; SLC39A14 (BioGRID) [PMID 34079125]; SLC39A4 (BioGRID) [PMID 33961781]; SLC3A2 (BioGRID) [PMID 34079125]; SLC4A7 (BioGRID) [PMID 34079125]; SLC6A15 (BioGRID) [PMID 34079125]; SLC6A8 (BioGRID) [PMID 34079125]; SLC7A2 (BioGRID) [PMID 34079125]; SLC7A5 (BioGRID) [PMID 34079125]; SMAP1 (BioGRID) [PMID 34079125]; SMAP2 (BioGRID) [PMID 34079125]; SMCR8 (BioGRID) [PMID 34079125]; SMPD4 (BioGRID) [PMID 34079125].
STX6 interacts with SNAP23 (BioGRID/HPRD) [PMID 11001914, 26186194, 34079125, 35271311]; SNAP29 (IntAct/DIP/BioGRID/HPRD) [PMID 11423532, 25419848, 26186194, 33422265, 33961781]; SNAP47 (BioGRID) [PMID 34079125]; SNX2 (BioGRID) [PMID 34079125]; SNX6 (BioGRID) [PMID 34079125]; SPRY4 (BioGRID) [PMID 34079125]; SPTAN1 (BioGRID) [PMID 34079125]; SPTBN1 (BioGRID) [PMID 34079125]; SRC (HPRD) [PMID 9687503]; SRPRA (BioGRID) [PMID 34079125]; STAM (BioGRID) [PMID 34079125]; STAM2 (BioGRID) [PMID 34079125]; STEAP3 (BioGRID) [PMID 34079125]; STIM1 (BioGRID) [PMID 34079125]; STIM2 (BioGRID) [PMID 34079125]; STOM (IntAct/BioGRID) [PMID 32296183]; STX10 (BioGRID) [PMID 26186194, 33961781, 34079125]; STX11 (IntAct/BioGRID) [PMID 28514442, 33961781]; STX12 (IntAct/DIP/BioGRID/HPRD) [PMID 17159904, 25799061, 26186194, 28514442, 33961781, 34079125 and 1 more]; STX16 (DIP/BioGRID/HPRD) [PMID 11839770, 25799061, 35271311]; STX18 (IntAct/BioGRID) [PMID 26186194, 28514442, 33961781, 34079125]; STX1A (IntAct/BioGRID) [PMID 32296183]; STX2 (IntAct/BioGRID) [PMID 32296183]; STX3 (IntAct/BioGRID) [PMID 26186194, 28514442, 33961781]; STX4 (IntAct/BioGRID/HPRD) [PMID 12853575, 21516116, 25416956, 26186194, 28514442, 32296183 and 2 more].
STX6 interacts with STX5 (IntAct/BioGRID) [PMID 26186194, 28514442, 33961781, 34079125]; STX7 (IntAct/BioGRID/HPRD) [PMID 11278762, 26186194, 28514442, 33961781, 34079125]; STX8 (IntAct/BioGRID) [PMID 26186194, 28514442, 33961781]; STXBP5 (IntAct/BioGRID) [PMID 26186194, 28514442, 33961781]; STXBP6 (IntAct/BioGRID) [PMID 28514442, 33961781]; SURF4 (BioGRID) [PMID 35271311]; SYAP1 (BioGRID) [PMID 34079125]; SYNJ1 (BioGRID) [PMID 34079125]; SYNRG (BioGRID) [PMID 34079125]; TACC1 (BioGRID) [PMID 34079125]; TBC1D10B (BioGRID) [PMID 34079125]; TBC1D22B (BioGRID) [PMID 34079125]; TFRC (BioGRID) [PMID 27791468, 34079125, 34709727]; TGOLN2 (IntAct/BioGRID) [PMID 29568061]; TIMMDC1 (IntAct/BioGRID) [PMID 32296183]; TM4SF5 (BioGRID) [PMID 33961781]; TMEM115 (BioGRID) [PMID 34079125]; TMEM14B (IntAct/BioGRID) [PMID 32296183]; TMEM17 (IntAct/BioGRID) [PMID 26638075]; TMEM171 (BioGRID) [PMID 33961781]; TMEM200A (IntAct/BioGRID) [PMID 28514442, 33961781]; TMEM205 (IntAct/BioGRID) [PMID 32296183]; TMEM216 (IntAct/BioGRID) [PMID 26638075]; TMEM51 (BioGRID) [PMID 34079125]; TMEM74 (BioGRID) [PMID 33961781].
STX6 interacts with TMEM86B (IntAct/BioGRID) [PMID 32296183]; TMEM87A (BioGRID) [PMID 34079125]; TMEM9 (IntAct/BioGRID) [PMID 32296183, 33961781]; TMEM98 (BioGRID) [PMID 33961781]; TMEM9B (BioGRID) [PMID 33961781]; TMF1 (BioGRID) [PMID 34079125]; TOR1AIP1 (BioGRID) [PMID 34079125]; TPCN2 (IntAct/BioGRID) [PMID 28514442, 33961781]; TRAPPC10 (BioGRID) [PMID 34079125]; TRAPPC8 (BioGRID) [PMID 34079125]; TRAPPC9 (BioGRID) [PMID 34079125]; TRIM25 (BioGRID) [PMID 29117863]; TRIM67 (BioGRID) [PMID 36215168]; TRIP11 (BioGRID) [PMID 34079125]; TSC1 (BioGRID) [PMID 34079125]; TSPAN3 (IntAct/BioGRID) [PMID 26186194, 28514442, 33961781]; UBIAD1 (BioGRID) [PMID 34079125]; UBXN4 (BioGRID) [PMID 34079125]; UGT8 (BioGRID) [PMID 26186194]; UNC5B (BioGRID) [PMID 34079125]; UNC5C (BioGRID) [PMID 34079125]; USO1 (BioGRID) [PMID 34079125]; USP8 (BioGRID) [PMID 34079125]; UTRN (BioGRID) [PMID 34079125]; VAMP2 (BioGRID/HPRD) [PMID 12853575, 33961781, 34079125].
STX6 interacts with VAMP3 (IntAct/DIP/BioGRID) [PMID 11839770, 19557002, 25799061, 26186194, 27791468, 28514442 and 3 more]; VAMP4 (IntAct/DIP/BioGRID/HPRD) [PMID 10359608, 11839770, 17159904, 19557002, 25419848, 25799061 and 3 more]; VAMP5 (IntAct/BioGRID) [PMID 30833792, 33961781]; VAMP7 (IntAct/BioGRID/HPRD) [PMID 12853575, 19557002, 33961781]; VAMP8 (IntAct/BioGRID) [PMID 11839770, 19557002, 26186194, 28514442, 33961781]; VANGL1 (BioGRID) [PMID 34079125]; VANGL2 (BioGRID) [PMID 34079125]; VEZT (BioGRID) [PMID 34079125]; VIPAS39 (BioGRID) [PMID 34079125]; VPS11 (BIND/HPRD) [PMID 14623309]; VPS13B (BioGRID) [PMID 34079125]; VPS18 (BIND/HPRD) [PMID 14623309]; VPS33B (BioGRID) [PMID 34079125]; VPS45 (BioGRID) [PMID 26186194, 33961781, 34079125, 35271311]; VPS50 (IntAct/DIP/BioGRID) [PMID 25799061, 34079125]; VPS51 (IntAct/DIP/BioGRID) [PMID 20685960, 23932592, 25799061, 34079125]; VPS52 (DIP/BioGRID) [PMID 20685960, 23932592, 25799061]; VPS53 (DIP/BioGRID) [PMID 20685960, 25799061, 34079125]; VPS54 (BioGRID) [PMID 20685960, 34079125]; VTI1A (IntAct/DIP/BioGRID/HPRD) [PMID 17159904, 23932592, 25799061, 26186194, 28514442, 33961781 and 2 more]; VTI1B (IntAct/BioGRID/HPRD) [PMID 12853575, 26186194, 27791468, 28514442, 33961781, 34079125]; WASHC2A (BioGRID) [PMID 34079125]; WASHC2C (BioGRID) [PMID 34079125]; WDR7 (BioGRID) [PMID 34079125]; XPR1 (BioGRID) [PMID 34079125].
STX6 interacts with YES1 (BioGRID) [PMID 34079125]; YKT6 (BioGRID) [PMID 33961781, 34079125]; YTHDC1 (BioGRID) [PMID 34048709]; ZC3HAV1 (BioGRID) [PMID 34079125]; ZDHHC5 (BioGRID) [PMID 34079125]; ZFYVE16 (BioGRID) [PMID 34079125]; ZFYVE9 (BioGRID) [PMID 34079125].
STX6 is in a complex with CFTR (CORUM) [PMID 20130090]; GOPC (CORUM) [PMID 20130090]; SNAP23 (CORUM) [PMID 11001914]; STX16 (CORUM) [PMID 11839770]; VAMP3 (CORUM) [PMID 11839770]; VAMP4 (CORUM) [PMID 11839770]; VAMP8 (CORUM) [PMID 11839770]; VTI1A (CORUM) [PMID 11839770]; VTI1B (CORUM) [PMID 11839770].